GO term: L-asparagine biosynthetic process
Species: Xenopus laevis
Database: Gene Ontology annotations
Description: The chemical reactions and pathways resulting in the formation of asparagine, (2S)-2-amino-3-carbamoylpropanoic acid.
Identifier: GO:0070981
Synonyms: L-asparagine anabolism; L-asparagine biosynthesis; L-asparagine formation; L-asparagine synthesis
Parent terms: is a aspartate family amino acid biosynthetic process
Aspect: biological process
Evidence codes: IEA electronic annotation

Genes annotated directly (1):
- asns.L (asparagine synthetase (glutamine-hydrolyzing) L homeolog): acts upstream of or within, IEA
